# DOSTARLIMAB

Organism: Homo sapiens
Source: DGIdb

Targets (7):
- MSH2 (mutS homolog 2): JAX-CKB
- MLH1 (mutL homolog 1): JAX-CKB
- PDCD1 (programmed cell death 1): antibody, inhibitor; ChEMBL, GuideToPharmacology, TTD
- POLD1 (DNA polymerase delta 1, catalytic subunit): JAX-CKB
- MSH6 (mutS homolog 6): JAX-CKB
- POLE (DNA polymerase epsilon, catalytic subunit): JAX-CKB
- PMS2 (PMS1 homolog 2, mismatch repair system component): JAX-CKB
